nuclear membrane fusion involved in karyogamy
Aspergillus nidulans FGSC A4, Gene Ontology annotations

The joining of 2 or more lipid bilayer membranes that surround the nucleus during the creation of a single nucleus from multiple nuclei.

Identifier: GO:0048288
Parent terms: is a nuclear membrane fusion; part of karyogamy
Aspect: biological process
Evidence codes: IEA electronic annotation

Genes annotated directly (1):
- ANIA_01771 (putative nuclear membrane fusion protein Kar5): involved in, IEA
